Organism: Homo sapiens
Source: miEAA, miRPathDB GO Cellular component mature

microRNAs (14):
- hsa-miR-615-3p
- hsa-miR-1250-5p
- hsa-miR-4477a
- hsa-miR-100-5p
- hsa-miR-16-5p
- hsa-let-7a-5p
- hsa-miR-186-5p
- hsa-miR-92a-3p
- hsa-miR-331-3p
- hsa-miR-484
- hsa-miR-99a-5p
- hsa-miR-1296-5p
- hsa-miR-652-3p
- hsa-miR-766-3p

microRNA set: small ribosomal subunit
